Organism: Mus musculus
Source: Gene Ontology annotations
Aspect: biological process
Evidence codes: IBA biological aspect of ancestor; IDA direct assay; IEA electronic annotation; ISO sequence orthology; ISS sequence or structural similarity

Genes annotated directly (10):
- Acsl4 (acyl-CoA synthetase long-chain family member 4): involved in, ISS; IEA; ISO
- Dhcr7 (7-dehydrocholesterol reductase): involved in, ISO
- Hdac3 (histone deacetylase 3): involved in, IEA; ISO
- Hspa8 (heat shock protein family A (Hsp70) member 8): involved in, IDA PMID:30718432; ISO
- Kctd10 (potassium channel tetramerisation domain containing 10): involved in, IEA; ISO
- Lamp2 (lysosomal-associated membrane protein 2): involved in, IDA PMID:30718432; IEA; ISO
- Pck2 (phosphoenolpyruvate carboxykinase 2 (mitochondrial)): involved in, ISS; IEA; ISO
- Prkcb (protein kinase C, beta): involved in, ISO; ISS
- Smurf2 (SMAD specific E3 ubiquitin protein ligase 2): involved in, ISS; IEA; ISO
- Tmem164 (transmembrane protein 164): involved in, ISS; IBA; IEA; ISO

GO term: positive regulation of ferroptosis
Any process that activates or increases the frequency, rate or extent of ferroptosis.
Identifier: GO:0160020
Parent terms: is a positive regulation of programmed cell death; is a regulation of ferroptosis
Regulates: positively regulates ferroptosis
